Gene class: Unfavorable prognostic genes in Lung Adenocarcinoma (TCGA) (part 1 of 2)
Species: Homo sapiens
Database: Human Protein Atlas

Genes (1049):
- ABCA12: (potential, p 7.60e-4)
- ABCC2: (potential, p 5.77e-7)
- ACAP2: (potential, p 9.34e-4)
- ACOT7: (potential, p 1.17e-5)
- ACSL3: (potential, p 4.50e-4)
- ACTB: (validated, p 7.74e-4)
- ACTL6A: (validated, p 2.15e-4)
- ACTR2: (potential, p 9.63e-5)
- ADA: (potential, p 6.28e-6)
- ADAM10: (potential, p 9.44e-4)
- ADAMTS4: (potential, p 8.24e-4)
- ADGRF4: (potential, p 3.86e-5)
- ADIPOR2: (potential, p 4.49e-4)
- ADM: (validated, p 1.97e-5)
- ADPRHL1: (potential, p 4.05e-5)
- AFAP1: (potential, p 1.62e-4)
- AFG2B: (potential, p 3.63e-4)
- AGFG1: (potential, p 3.50e-5)
- AHNAK2: (potential, p 1.13e-8)
- AHSA1: (potential, p 7.75e-5)
- AK4: (validated, p 5.87e-5)
- AKAP12: (potential, p 2.30e-4)
- AKT1S1: (potential, p 8.17e-4)
- AKT2 (AKT serine/threonine kinase 2): (potential, p 9.97e-5)
- ALDOA: (validated, p 1.56e-6)
- ALG3: (validated, p 4.02e-5)
- ALG8: (potential, p 7.25e-5)
- ANGPTL4: (potential, p 4.01e-5)
- ANLN: (validated, p 4.21e-7)
- ANP32B: (potential, p 1.34e-6)
- ANXA10: (potential, p 4.00e-5)
- ANXA2: (potential, p 1.13e-4)
- AP1AR: (potential, p 2.52e-5)
- AP1S3: (potential, p 2.89e-5)
- AP2M1: (potential, p 5.10e-4)
- AP2S1: (potential, p 3.34e-4)
- AP3B1: (potential, p 1.52e-5)
- AP3S1: (validated, p 9.76e-5)
- APOL1: (potential, p 3.50e-6)
- APOL2: (potential, p 1.58e-4)
- ARCN1: (potential, p 5.31e-4)
- AREG: (potential, p 8.51e-4)
- ARHGAP10: (validated, p 2.14e-4)
- ARHGAP11A: (potential, p 3.56e-5)
- ARHGEF4: (potential, p 3.01e-5)
- ARL14: (potential, p 1.17e-7)
- ARL4D: (potential, p 1.68e-4)
- ARL6IP1: (potential, p 7.27e-4)
- ARPC1A: (potential, p 6.03e-4)
- ASAP1: (potential, p 1.31e-5)
- ASF1B: (validated, p 2.45e-4)
- ASPH: (potential, p 3.07e-5)
- ASPM: (potential, p 6.44e-5)
- ATAD2: (potential, p 1.57e-4)
- ATIC: (potential, p 2.86e-4)
- ATP5F1B: (potential, p 3.63e-4)
- ATP5MC2: (potential, p 3.10e-4)
- ATP8B3: (potential, p 5.85e-5)
- AUP1: (potential, p 2.37e-4)
- AURKA: (potential, p 6.92e-5)
- AURKB: (potential, p 1.08e-4)
- AVEN: (potential, p 1.26e-7)
- AVPI1: (potential, p 5.75e-4)
- B3GNT3: (potential, p 2.11e-4)
- B3GNT5: (validated, p 1.18e-4)
- B4GALNT1: (potential, p 6.17e-5)
- B4GALT1 (beta-1,4-galactosyltransferase 1): (potential, p 1.01e-4)
- B4GALT4: (potential, p 2.30e-4)
- B4GALT6: (potential, p 5.04e-4)
- BAG2: (potential, p 9.05e-4)
- BAIAP2L2: (potential, p 1.78e-4)
- BAK1: (potential, p 5.71e-5)
- BANF1 (barrier to autointegration nuclear assembly factor 1): (potential, p 2.08e-5)
- BCAN: (potential, p 8.84e-6)
- BCAR3: (potential, p 1.45e-5)
- BCCIP: (potential, p 4.66e-5)
- BCL2L10: (potential, p 4.56e-4)
- BEND6: (validated, p 7.60e-4)
- BIRC2: (potential, p 3.78e-5)
- BIRC3: (potential, p 1.05e-4)
- BIRC5: (validated, p 4.12e-5)
- BLM: (potential, p 1.19e-4)
- BLOC1S4: (potential, p 6.36e-4)
- BLVRB: (potential, p 2.26e-4)
- BLZF1: (potential, p 5.97e-4)
- BMAL2: (validated, p 2.55e-6)
- BMP1: (validated, p 2.36e-4)
- BOLA3: (potential, p 3.12e-4)
- BOP1: (potential, p 8.62e-4)
- BRCA1: (validated, p 4.90e-4)
- BRD2: (potential, p 6.12e-4)
- BRIP1: (potential, p 6.97e-4)
- BSG: (potential, p 3.20e-4)
- BUB1: (potential, p 4.27e-5)
- BUB1B: (validated, p 1.88e-5)
- BUB3: (validated, p 6.14e-5)
- BZW1: (potential, p 6.03e-4)
- BZW2: (validated, p 4.27e-4)
- C11orf24: (potential, p 2.60e-4)
- C11orf86: (potential, p 6.79e-4)
- C18orf54 (chromosome 18 open reading frame 54): (validated, p 1.52e-5)
- C19orf33: (potential, p 1.19e-6)
- C1GALT1: (potential, p 9.33e-4)
- C1QBP: (potential, p 7.40e-4)
- C1QTNF6: (potential, p 2.55e-9)
- C9orf40: (potential, p 3.30e-4)
- CACYBP: (potential, p 4.62e-4)
- CALM3: (potential, p 3.73e-6)
- CAMK2N2: (potential, p 1.47e-4)
- CAMSAP2: (potential, p 7.94e-4)
- CAND1: (potential, p 5.54e-6)
- CAPNS1: (potential, p 7.32e-6)
- CAPZA1: (validated, p 1.20e-4)
- CAPZB: (validated, p 8.03e-4)
- CARHSP1: (validated, p 8.73e-5)
- CAVIN3: (potential, p 7.11e-4)
- CBX1: (validated, p 5.16e-4)
- CBX3: (potential, p 6.15e-5)
- CBX5: (potential, p 3.76e-7)
- CCDC137 (coiled-coil domain containing 137): (validated, p 2.98e-4)
- CCDC34: (potential, p 2.83e-5)
- CCDC50: (potential, p 4.28e-4)
- CCDC85C: (potential, p 3.28e-4)
- CCDC86: (validated, p 9.37e-4)
- CCDC90B: (potential, p 6.85e-5)
- CCM2: (validated, p 4.63e-4)
- CCNA2 (cyclin A2): (validated, p 5.17e-6)
- CCNB1: (validated, p 4.62e-7)
- CCNB2: (validated, p 4.65e-6)
- CCNE1: (potential, p 8.63e-5)
- CCT2: (potential, p 1.40e-4)
- CCT3: (potential, p 4.66e-4)
- CCT4: (potential, p 5.57e-5)
- CCT5: (validated, p 2.76e-4)
- CCT6A: (potential, p 1.61e-6)
- CCT7: (potential, p 5.01e-5)
- CCT8: (validated, p 1.00e-4)
- CD109: (potential, p 1.21e-6)
- CD2AP (CD2 associated protein): (potential, p 7.96e-4)
- CD99: (validated, p 2.05e-4)
- CDC20: (validated, p 2.76e-4)
- CDC25A: (potential, p 7.74e-4)
- CDC25C: (potential, p 2.38e-5)
- CDC42EP2: (potential, p 5.66e-5)
- CDC45: (potential, p 3.62e-5)
- CDC6: (potential, p 6.58e-5)
- CDCA2: (potential, p 9.85e-6)
- CDCA3 (cell division cycle associated 3): (potential, p 3.67e-6)
- CDCA4: (validated, p 1.33e-4)
- CDCA5 (cell division cycle associated 5): (validated, p 3.12e-5)
- CDCA8: (potential, p 1.63e-4)
- CDCP1: (potential, p 3.27e-5)
- CDH24: (potential, p 7.07e-4)
- CDIN1: (potential, p 6.97e-5)
- CDK1: (potential, p 3.19e-6)
- CDK2: (potential, p 3.58e-4)
- CDK5R1: (potential, p 5.39e-4)
- CDK6 (cyclin dependent kinase 6): (potential, p 1.29e-4)
- CDKN2A: (potential, p 2.97e-4)
- CDKN3: (potential, p 8.01e-6)
- CDT1: (potential, p 1.97e-5)
- CENPA: (potential, p 2.27e-5)
- CENPE: (potential, p 2.70e-5)
- CENPF: (potential, p 4.12e-5)
- CENPH: (potential, p 7.26e-6)
- CENPK: (validated, p 5.49e-5)
- CENPM: (potential, p 2.00e-5)
- CENPN: (potential, p 6.54e-4)
- CENPO: (potential, p 9.62e-4)
- CENPU: (potential, p 1.35e-5)
- CENPW: (potential, p 8.01e-4)
- CEP135: (potential, p 1.07e-4)
- CEP152: (validated, p 4.62e-4)
- CEP55 (centrosomal protein 55): (potential, p 5.67e-5)
- CFL1: (validated, p 3.55e-4)
- CHAF1B: (validated, p 3.25e-4)
- CHCHD2: (potential, p 1.86e-4)
- CHCHD3 (coiled-coil-helix-coiled-coil-helix domain containing 3): (potential, p 5.83e-4)
- CHCHD4: (potential, p 1.32e-4)
- CHEK1: (potential, p 5.92e-5)
- CHORDC1: (validated, p 1.15e-5)
- CHRAC1: (potential, p 3.60e-5)
- CHRNA5: (potential, p 9.12e-5)
- CHTF18: (potential, p 5.57e-5)
- CIDEC: (potential, p 6.29e-6)
- CIP2A: (potential, p 6.14e-5)
- CISD1: (potential, p 8.85e-4)
- CIT: (validated, p 8.77e-4)
- CKAP2L: (validated, p 3.57e-5)
- CKAP4: (potential, p 1.82e-4)
- CKS1B: (potential, p 1.45e-4)
- CKS2: (potential, p 9.45e-4)
- CLIC1: (potential, p 8.68e-4)
- CLMB: (potential, p 5.83e-7)
- CLMP: (potential, p 4.49e-4)
- CLSPN: (validated, p 1.44e-5)
- CLTB: (potential, p 3.51e-4)
- CMAS: (validated, p 8.08e-4)
- CMIP: (potential, p 2.11e-4)
- CMTM1: (potential, p 5.08e-4)
- CNIH1: (potential, p 4.52e-5)
- COA6 (cytochrome c oxidase assembly factor 6): (potential, p 1.38e-5)
- COA7: (potential, p 5.79e-4)
- COASY (Coenzyme A synthase): (potential, p 6.61e-4)
- COL11A1: (potential, p 5.84e-4)
- COL1A1: (potential, p 9.95e-4)
- COL22A1: (potential, p 5.33e-5)
- COL7A1: (potential, p 7.61e-4)
- COLGALT1: (potential, p 2.74e-4)
- COPS5 (COP9 signalosome subunit 5): (potential, p 1.95e-4)
- COPS6: (potential, p 5.40e-4)
- COPS8 (COP9 signalosome subunit 8): (potential, p 8.13e-4)
- COPS9: (potential, p 6.15e-4)
- COPZ1: (potential, p 4.09e-5)
- COX16 (cytochrome c oxidase assembly factor COX16): (potential, p 5.30e-4)
- COX20: (potential, p 4.81e-4)
- COX5A: (potential, p 2.25e-4)
- COX6B1: (potential, p 7.27e-4)
- COX8A: (potential, p 4.43e-4)
- CPSF2 (cleavage and polyadenylation specific factor 2): (potential, p 9.78e-4)
- CPSF6: (potential, p 3.75e-4)
- CRYBG2: (potential, p 1.94e-4)
- CSE1L: (potential, p 1.84e-4)
- CTBP2: (validated, p 2.15e-4)
- CTPS1: (potential, p 5.99e-4)
- CTSL: (potential, p 6.88e-5)
- CTSV: (potential, p 2.14e-4)
- CWC27: (potential, p 9.67e-4)
- CYCS: (potential, p 4.15e-5)
- CYP24A1: (potential, p 6.13e-4)
- CYREN: (potential, p 1.35e-4)
- DAD1: (validated, p 9.11e-4)
- DAP3: (potential, p 6.21e-5)
- DARS2: (potential, p 4.42e-4)
- DBNL: (potential, p 5.48e-4)
- DCBLD2: (potential, p 3.93e-4)
- DCK: (potential, p 9.80e-4)
- DCUN1D1: (potential, p 7.57e-6)
- DDIAS: (validated, p 7.63e-4)
- DDIT4: (validated, p 1.82e-4)
- DDX23: (potential, p 1.54e-4)
- DDX47: (potential, p 4.34e-4)
- DDX54: (potential, p 7.74e-4)
- DDX56: (potential, p 1.44e-4)
- DEFB1: (potential, p 4.03e-4)
- DENR: (potential, p 4.12e-4)
- DEPDC1: (validated, p 8.75e-5)
- DEPDC1B: (validated, p 8.63e-7)
- DERA: (potential, p 1.55e-4)
- DERL1: (potential, p 9.37e-4)
- DHFR: (potential, p 8.50e-4)
- DHRSX: (potential, p 3.05e-4)
- DIAPH3 (diaphanous related formin 3): (validated, p 6.38e-5)
- DKK1: (validated, p 2.07e-10)
- DLGAP5: (potential, p 2.27e-5)
- DNA2: (potential, p 8.26e-4)
- DNAJB4: (potential, p 2.47e-4)
- DNAJC22: (potential, p 2.08e-4)
- DNAJC9: (potential, p 1.12e-4)
- DNER: (potential, p 5.73e-6)
- DNTTIP2: (potential, p 8.37e-4)
- DOCK5: (potential, p 4.36e-4)
- DPAGT1: (potential, p 7.69e-4)
- DSC2: (potential, p 1.05e-4)
- DSCC1: (potential, p 7.53e-5)
- DSG2: (potential, p 4.07e-6)
- DTL: (validated, p 8.52e-7)
- DTYMK: (potential, p 2.15e-5)
- DUSP5: (potential, p 4.21e-5)
- DUT: (potential, p 7.15e-4)
- DYNLL1: (potential, p 1.16e-5)
- E2F7: (validated, p 1.13e-4)
- ECT2: (potential, p 4.55e-7)
- EEF1AKMT4: (potential, p 2.71e-4)
- EFHD2: (potential, p 9.87e-4)
- EFNA2 (ephrin A2): (potential, p 3.24e-4)
- EFNA5: (potential, p 1.66e-4)
- EGLN1: (potential, p 5.96e-5)
- EGLN3: (potential, p 1.62e-4)
- EHBP1 (EH domain binding protein 1): (potential, p 1.52e-4)
- EIF2S1: (potential, p 6.00e-4)
- EIF3D: (potential, p 5.59e-5)
- EIF3H: (potential, p 2.23e-4)
- EIF3M: (validated, p 1.04e-7)
- EIF4A1: (potential, p 2.42e-5)
- EIF4H: (validated, p 8.46e-6)
- EIF5A: (potential, p 5.28e-9)
- EIF5B: (potential, p 6.92e-4)
- EIF6: (potential, p 3.72e-4)
- ELOVL6: (validated, p 5.83e-4)
- ELP4: (potential, p 1.72e-4)
- EMC4 (ER membrane protein complex subunit 4): (potential, p 2.25e-4)
- EMC6: (potential, p 1.44e-5)
- ENO1: (potential, p 4.92e-4)
- ENPP1: (potential, p 3.95e-4)
- ENSG00000255639: (potential, p 4.39e-4)
- ENSG00000287856: (potential, p 7.57e-5)
- ENTPD2: (potential, p 7.45e-4)
- ENY2: (potential, p 1.03e-4)
- EPHB2: (potential, p 3.18e-4)
- EPN1: (potential, p 6.45e-4)
- EPS8L3: (potential, p 8.29e-5)
- ERCC6L: (validated, p 1.43e-4)
- EREG: (potential, p 5.68e-4)
- ERFE: (potential, p 4.12e-4)
- ERH: (potential, p 8.40e-4)
- ERO1A: (validated, p 1.22e-8)
- ERRFI1: (potential, p 1.56e-4)
- ESCO2: (potential, p 6.31e-4)
- ESPL1: (validated, p 1.25e-4)
- ETFB: (potential, p 1.72e-4)
- EXO1 (exonuclease 1): (validated, p 1.16e-4)
- EXOSC2: (potential, p 3.50e-5)
- EXT1: (potential, p 2.52e-5)
- F2: (potential, p 1.80e-4)
- F2RL1 (F2R like trypsin receptor 1): (potential, p 6.06e-5)
- FA2H: (potential, p 7.74e-4)
- FADD (Fas associated via death domain): (validated, p 2.50e-7)
- FAF2 (Fas associated factor family member 2): (potential, p 1.18e-4)
- FAM111B: (potential, p 1.29e-6)
- FAM222B: (potential, p 5.46e-4)
- FAM89A: (potential, p 4.68e-4)
- FAM91A1: (potential, p 7.54e-4)
- FANCL: (potential, p 2.09e-5)
- FARSB: (potential, p 3.39e-4)
- FASTKD4: (potential, p 2.07e-4)
- FBXO17: (potential, p 1.37e-4)
- FBXO22: (potential, p 3.90e-5)
- FBXO45: (validated, p 1.61e-5)
- FBXO5 (F-box protein 5): (potential, p 2.12e-4)
- FEN1: (validated, p 3.81e-5)
- FEZ2: (potential, p 1.35e-5)
- FHL3: (validated, p 8.06e-4)
- FIBCD1: (potential, p 1.92e-4)
- FIP1L1: (potential, p 9.98e-4)
- FIRRM: (validated, p 2.64e-4)
- FJX1: (potential, p 5.22e-6)
- FKBP3: (potential, p 4.54e-4)
- FKBP4: (potential, p 4.68e-7)
- FKBP5 (FKBP prolyl isomerase 5): (potential, p 8.60e-4)
- FLNC: (potential, p 1.44e-8)
- FOSL1: (potential, p 1.21e-6)
- FOXM1: (validated, p 5.18e-5)
- FRMD6: (potential, p 6.56e-5)
- FRRS1: (potential, p 3.24e-4)
- FSCN1: (validated, p 1.27e-6)
- FSTL3 (follistatin like 3): (potential, p 7.46e-6)
- FUBP1: (potential, p 6.58e-4)
- FUCA2: (potential, p 5.33e-5)
- FUT4: (potential, p 6.20e-6)
- FXR1: (validated, p 6.58e-5)
- FXYD5: (potential, p 2.13e-4)
- G3BP1: (potential, p 2.55e-4)
- GABRG2 (gamma-aminobutyric acid type A receptor subunit gamma2): (potential, p 7.18e-4)
- GAL (galanin and GMAP prepropeptide): (potential, p 1.32e-4)
- GALNT14: (potential, p 3.46e-4)
- GALNT2: (potential, p 1.89e-6)
- GALNT3: (potential, p 6.78e-4)
- GAPDH: (validated, p 1.61e-7)
- GAR1: (validated, p 4.78e-4)
- GBE1: (validated, p 4.78e-7)
- GBF1: (potential, p 9.56e-4)
- GCLC: (potential, p 8.89e-4)
- GGH: (potential, p 1.62e-4)
- GINS1: (potential, p 5.59e-4)
- GINS2: (validated, p 8.97e-4)
- GJB2 (gap junction protein beta 2): (potential, p 1.45e-5)
- GJB3: (potential, p 6.18e-8)
- GLI2: (potential, p 1.65e-5)
- GLRX2: (potential, p 2.11e-5)
- GLRX3: (potential, p 9.17e-4)
- GMPS: (validated, p 1.26e-4)
- GNAI3: (validated, p 4.05e-4)
- GNB1L: (potential, p 3.10e-4)
- GNPNAT1: (potential, p 9.41e-6)
- GOLM1 (golgi membrane protein 1): (potential, p 2.26e-4)
- GPC1: (potential, p 2.87e-4)
- GPD2: (potential, p 8.05e-4)
- GPI (glucose-6-phosphate isomerase): (validated, p 8.08e-5)
- GPR153: (potential, p 4.14e-4)
- GPR37: (validated, p 8.72e-5)
- GPRIN1: (potential, p 1.55e-5)
- GPX8 (glutathione peroxidase 8 (putative)): (potential, p 1.03e-5)
- GRB10: (validated, p 1.67e-4)
- GREB1L: (potential, p 1.04e-4)
- GRIN2D (glutamate ionotropic receptor NMDA type subunit 2D): (potential, p 7.71e-4)
- GRPEL1: (potential, p 1.99e-4)
- GRSF1: (potential, p 7.28e-5)
- GRWD1 (glutamate rich WD repeat containing 1): (potential, p 2.12e-4)
- GSK3A: (potential, p 6.04e-4)
- GTF3C6: (validated, p 2.08e-5)
- GTSE1: (validated, p 4.82e-6)
- H2AX: (potential, p 9.42e-6)
- H2AZ1: (potential, p 3.66e-7)
- H2AZ2: (potential, p 2.32e-5)
- H2BC12: (potential, p 8.48e-4)
- H2BC17: (potential, p 1.95e-4)
- H2BC4: (potential, p 2.12e-4)
- H4C9 (H4 clustered histone 9): (potential, p 2.84e-4)
- HASPIN: (potential, p 7.25e-5)
- HDGFL3: (potential, p 4.52e-5)
- HELLS: (potential, p 3.75e-4)
- HHIPL2: (potential, p 4.50e-4)
- HIBADH: (potential, p 1.43e-4)
- HJURP: (potential, p 3.55e-6)
- HMBS: (potential, p 1.59e-4)
- HMGA1: (potential, p 5.09e-5)
- HMGB1: (potential, p 2.70e-4)
- HMGN1: (potential, p 3.26e-4)
- HMMR: (validated, p 8.47e-7)
- HNRNPC: (validated, p 1.08e-5)
- HNRNPH3: (potential, p 9.25e-5)
- HNRNPL: (potential, p 4.08e-5)
- HNRNPU (heterogeneous nuclear ribonucleoprotein U): (potential, p 2.96e-4)
- HOXA3: (potential, p 5.95e-4)
- HOXB9: (potential, p 8.90e-4)
- HOXD8: (potential, p 2.82e-4)
- HPF1: (potential, p 2.37e-4)
- HPS3: (potential, p 8.79e-4)
- HROB: (validated, p 6.97e-5)
- HSF1: (potential, p 8.53e-5)
- HSF2BP: (validated, p 6.78e-4)
- HSPA4: (potential, p 8.93e-4)
- HSPD1: (potential, p 4.42e-5)
- HTATIP2: (potential, p 2.50e-4)
- HTR1D: (potential, p 1.04e-4)
- HTR3A: (potential, p 8.16e-4)
- IER5: (potential, p 7.84e-4)
- IER5L: (potential, p 7.67e-5)
- IFI35: (potential, p 6.46e-4)
- IGF2BP1: (potential, p 4.99e-8)
- IGF2BP2: (potential, p 3.38e-4)
- IGF2BP3: (potential, p 4.15e-4)
- IGFBP1: (potential, p 2.02e-4)
- IKBIP: (potential, p 7.35e-4)
- IL1R2: (potential, p 8.06e-5)
- IL20RB: (potential, p 2.16e-4)
- IL22RA1: (potential, p 2.05e-4)
- IL23A: (potential, p 1.30e-4)
- IL32: (potential, p 8.02e-4)
- IMMP2L (inner mitochondrial membrane peptidase subunit 2): (potential, p 1.93e-4)
- ING2: (potential, p 4.14e-5)
- INTS13: (potential, p 5.65e-4)
- INTS7: (potential, p 1.84e-6)
- INTS8: (potential, p 9.44e-4)
- IPPK: (potential, p 9.53e-4)
- ITGA11: (potential, p 9.07e-4)
- ITGA6: (potential, p 1.44e-5)
- ITGB1: (validated, p 1.05e-5)
- ITGB4: (potential, p 1.75e-5)
- KARS1: (potential, p 6.35e-5)
- KATNBL1: (potential, p 5.53e-4)
- KCTD3: (potential, p 2.99e-5)
- KIF11: (potential, p 7.79e-5)
- KIF14: (validated, p 2.84e-6)
- KIF18A: (potential, p 2.20e-5)
- KIF18B: (validated, p 5.75e-6)
- KIF20A: (validated, p 1.58e-5)
- KIF20B: (potential, p 6.31e-4)
- KIF23: (validated, p 4.08e-6)
- KIF2C (kinesin family member 2C): (validated, p 2.61e-4)
- KIF4A: (validated, p 2.08e-4)
- KIFC1 (kinesin family member C1): (validated, p 7.66e-5)
- KLF10 (KLF transcription factor 10): (potential, p 9.47e-4)
- KMT5A: (potential, p 6.56e-4)
- KNL1: (validated, p 1.94e-4)
- KNSTRN: (validated, p 2.28e-7)
- KPNA1: (potential, p 8.32e-4)
- KPNA2: (potential, p 5.62e-5)
- KRAS: (potential, p 3.46e-4)
- KREMEN2: (potential, p 1.29e-4)
- KRT14 (keratin 14): (potential, p 3.81e-4)
- KRT16: (potential, p 4.47e-6)
- KRT18: (potential, p 4.30e-6)
- KRT6A: (potential, p 6.90e-8)
- KRT6B: (potential, p 1.15e-6)
- KRT6C: (potential, p 1.76e-7)
- KRT7: (potential, p 2.37e-6)
- KRT8: (potential, p 7.98e-5)
- KRT80: (potential, p 1.52e-5)
- KRT81: (potential, p 3.37e-4)
- KYNU: (potential, p 1.51e-4)
- L1CAM: (potential, p 5.33e-4)
- LAD1: (potential, p 7.06e-4)
- LAMA3 (laminin subunit alpha 3): (potential, p 7.33e-5)
- LAMB1: (validated, p 9.95e-4)
- LAMB3: (potential, p 1.80e-4)
- LAMC1: (potential, p 9.06e-4)
- LAMC2: (potential, p 5.82e-6)
- LARP1 (La ribonucleoprotein 1, translational regulator): (validated, p 2.62e-4)
- LASP1: (potential, p 3.14e-4)
- LDHA: (validated, p 2.07e-7)
- LDHB: (potential, p 8.99e-5)
- LDLRAD3: (potential, p 1.61e-9)
- LETM2: (potential, p 2.21e-5)
- LIN54: (potential, p 4.12e-4)
- LLPH: (potential, p 4.24e-4)
- LMAN1: (potential, p 7.09e-4)
- LMNB2: (potential, p 5.89e-6)
- LOC128706666: (potential, p 4.63e-4)
- LOXL2: (validated, p 9.74e-7)
- LRFN4: (potential, p 1.30e-4)
- LRIF1: (potential, p 1.89e-4)
- LRP8: (potential, p 2.34e-4)
- LRRC58: (potential, p 6.82e-4)
- LRRC61: (potential, p 5.70e-4)
- LSM12: (validated, p 8.24e-4)
- LSM4 (LSM4 homolog, U6 small nuclear RNA and mRNA degradation associated): (potential, p 9.49e-4)
- LSM5: (validated, p 4.83e-4)
- LY6K: (validated, p 6.73e-4)
- LYAR (Ly1 antibody reactive): (validated, p 1.97e-6)
- LYPD3: (potential, p 8.39e-7)
- MAD2L1 (mitotic arrest deficient 2 like 1): (validated, p 1.98e-4)
- MAGOHB: (potential, p 3.42e-4)
- MALSU1: (potential, p 4.88e-5)
- MAPK1IP1L: (potential, p 8.09e-5)
- MAPK6: (potential, p 1.33e-4)
- MARVELD1: (potential, p 6.75e-6)
- MBD2 (methyl-CpG binding domain protein 2): (potential, p 2.26e-6)
- MBTPS2: (potential, p 3.40e-4)
- MC1R: (potential, p 1.47e-4)
- MCM10: (validated, p 3.72e-5)
- MCM4: (validated, p 1.65e-4)
- MCM5: (potential, p 4.15e-7)
- MCM7: (potential, p 5.19e-4)
- MCM8: (validated, p 8.10e-4)
- MDFI: (potential, p 5.22e-5)
- MED15: (potential, p 4.34e-4)
